microRNA set: oxidative RNA demethylase activity (GO:0035515)
Species: Homo sapiens
Database: miEAA, GO Annotations indirect mature

microRNAs (111):
- hsa-let-7b-5p
- hsa-miR-1207-5p
- hsa-miR-1225-3p
- hsa-miR-1233-3p
- hsa-miR-1253
- hsa-miR-125a-3p
- hsa-miR-1260b
- hsa-miR-127-5p
- hsa-miR-1273h-5p
- hsa-miR-1277-5p
- hsa-miR-1915-3p
- hsa-miR-193a-3p
- hsa-miR-193b-3p
- hsa-miR-1972
- hsa-miR-2278
- hsa-miR-29b-2-5p
- hsa-miR-30b-3p
- hsa-miR-30c-1-3p
- hsa-miR-30c-2-3p
- hsa-miR-3122
- hsa-miR-3148
- hsa-miR-3153
- hsa-miR-3154
- hsa-miR-3190-5p
- hsa-miR-3202
- hsa-miR-3665
- hsa-miR-3674
- hsa-miR-3680-3p
- hsa-miR-3689a-3p
- hsa-miR-3689b-3p
- hsa-miR-3689c
- hsa-miR-376a-5p
- hsa-miR-378a-5p
- hsa-miR-3913-5p
- hsa-miR-3928-5p
- hsa-miR-4266
- hsa-miR-4434
- hsa-miR-4435
- hsa-miR-450a-1-3p
- hsa-miR-4516
- hsa-miR-4531
- hsa-miR-4641
- hsa-miR-4650-5p
- hsa-miR-4666b
- hsa-miR-4695-5p
- hsa-miR-4698
- hsa-miR-4722-5p
- hsa-miR-4726-3p
- hsa-miR-4732-5p
- hsa-miR-4736
- hsa-miR-4738-5p
- hsa-miR-4743-5p
- hsa-miR-4747-5p
- hsa-miR-4760-5p
- hsa-miR-4763-3p
- hsa-miR-4768-3p
- hsa-miR-4768-5p
- hsa-miR-4773
- hsa-miR-4779
- hsa-miR-4795-5p
- hsa-miR-484
- hsa-miR-5002-5p
- hsa-miR-5011-3p
- hsa-miR-5196-5p
- hsa-miR-5584-5p
- hsa-miR-5587-5p
- hsa-miR-5681a
- hsa-miR-5701
- hsa-miR-5703
- hsa-miR-607
- hsa-miR-6076
- hsa-miR-609
- hsa-miR-6134
- hsa-miR-615-3p
- hsa-miR-651-3p
- hsa-miR-6513-5p
- hsa-miR-656-3p
- hsa-miR-659-3p
- hsa-miR-665
- hsa-miR-6731-5p
- hsa-miR-6733-5p
- hsa-miR-6739-5p
- hsa-miR-6764-5p
- hsa-miR-6770-5p
- hsa-miR-6779-5p
- hsa-miR-6780a-5p
- hsa-miR-6788-5p
- hsa-miR-6797-3p
- hsa-miR-6801-5p
- hsa-miR-6806-3p
- hsa-miR-6807-5p
- hsa-miR-6832-5p
- hsa-miR-6833-3p
- hsa-miR-6840-3p
- hsa-miR-6873-3p
- hsa-miR-6878-5p
- hsa-miR-6886-5p
- hsa-miR-7150
- hsa-miR-7515
- hsa-miR-766-5p
- hsa-miR-7977
- hsa-miR-8060
- hsa-miR-8061
- hsa-miR-8063
- hsa-miR-8085
- hsa-miR-887-5p
- hsa-miR-92a-3p
- hsa-miR-942-5p
- hsa-miR-9500
- hsa-miR-96-5p
- hsa-miR-98-5p
